Organism: Caenorhabditis elegans
Source: WormEnrichr library GO Biological Process AutoRIF Predicted zscore
Set type: genes predicted for the term from their co-expression with genes already linked to it

Genes (200):
R02F2.4, tbp-1, trcs-2, wdr-20, F32D1.7, cpna-3, mif-3, plk-1, C02F5.13, rpn-7, Y11D7A.7, oma-2, tag-266, wee-1.3, lin-54, pdp-1, arl-8, F14H3.5, aho-3, psf-3, snpc-1.2, C09G9.1, sqv-7, cash-1, M01E5.3,
F23D12.2, mel-26, tram-1, dhfr-1, T09B9.1, cfim-1, pbs-2, evl-18, fbxa-215, mex-1, plp-1, dvc-1, fem-2, mei-1, C01G5.5, T28D9.4, gex-5, haps-1, pig-1, samp-1, zyg-11, gras-1, F58B3.6, cpsf-4, F35C11.5,
ing-3, ztf-8, Y57G11C.33, srdf-3, bath-41, sqv-5, pqn-51, C16C8.12, cks-1, Y4C6B.1, C49C3.6, C14C11.7, fem-3, nse-1, sup-17, cyb-2.1, W06B4.1, T13F2.6, dscc-1, ced-2, fath-1, oops-1, rpt-1, ubxn-4, gpd-1,
sgo-1, pfn-1, spn-4, gls-1, mbk-2, ran-1, T02E1.2, pigc-1, jmjd-2, K05C4.7, picc-1, C50B6.3, C05C10.5, pph-4.2, ubc-9, F14H3.4, dnc-6, tcab-1, acl-9, ooc-3, fsn-1, skr-17, hxk-1, F26G5.1, cyb-2.2,
mrg-1, mex-6, C09H10.5, wdr-5.3, npp-18, ccm-3, ZC53.1, tbx-36, puf-5, ari-1.4, F07H5.10, air-1, pup-2, Y37E11AM.2, era-1, ccz-1, T03F1.12, D2030.8, pie-1, usip-1, wdr-4, meg-1, ucp-4, tag-321, blos-4,
puf-6, prom-1, zipt-11, T12G3.6, W03C9.2, meg-2, ZK829.9, grp-1, set-14, tdpt-1, anat-1, T20F5.6, saps-1, F26A1.1, F54D10.5, num-1, sao-1, cpb-3, Y73B6BL.23, gln-6, F41G3.6, F14D7.2, C50E3.5, zif-1, rnp-1,
daf-18, lag-1, xpo-2, spat-1, tsp-12, pos-1, mina-1, M01E5.4, cdc-25.1, pgm-3, F48A11.4, slrp-1, W02D3.4, C04B4.2, Y75D11A.3, nyn-2, supr-1, his-74, Y50D4C.6, K09E3.7, F25H2.4, F55H2.7, act-2, mff-2, puf-7,
F36D4.5, sam-4, pal-1, ekl-4, gld-3, inx-22, rfc-3, K07A1.17, swah-1, F31B9.3, mvb-12, C27C12.3, Y52E8A.2, mip-2, plin-1, htz-1, F47D12.9, ZK616.5, nmat-2, F08F3.6, F57A10.4, W05F2.3, snpn-1, mex-5, fbxa-170

Set: embryonic axis specification (GO:0000578)
